# RP11-175O19.4

Organism: Homo sapiens
Source: miEAA, NPInter precursor

microRNAs (15):
hsa-mir-1296, hsa-mir-3654, hsa-mir-150, hsa-mir-4270, hsa-mir-194-2, hsa-mir-421, hsa-mir-6807, hsa-mir-3192, hsa-mir-320a, hsa-mir-411, hsa-mir-122, hsa-mir-448, hsa-mir-137, hsa-mir-216b, hsa-mir-107
